Organism: Homo sapiens
Source: Harmonizome dataset GO Molecular Function Annotations 2023
Set type: molecular function
Association: gene-molecular function associations from curated gene annotations
Measurement: association by literature curation

Genes (50):
- NUDT11 (nudix hydrolase 11)
- CILP2 (cartilage intermediate layer protein 2)
- DXO (decapping exoribonuclease)
- ENTPD3 (ectonucleoside triphosphate diphosphohydrolase 3)
- ITPA (inosine triphosphatase)
- ENTPD7 (ectonucleoside triphosphate diphosphohydrolase 7)
- ACYP2 (acylphosphatase 2)
- ENPP1 (ectonucleotide pyrophosphatase/phosphodiesterase 1)
- NUDT3 (nudix hydrolase 3)
- ENTPD4 (ectonucleoside triphosphate diphosphohydrolase 4)
- DCTPP1 (dCTP pyrophosphatase 1)
- DDX3X (DEAD-box helicase 3 X-linked)
- NUDT13 (nudix hydrolase 13)
- ENPP3 (ectonucleotide pyrophosphatase/phosphodiesterase 3)
- NUDT4 (nudix hydrolase 4)
- RNGTT (RNA guanylyltransferase and 5'-phosphatase)
- PHOSPHO1 (phosphoethanolamine/phosphocholine phosphatase 1)
- FHIT (fragile histidine triad diadenosine triphosphatase)
- NUDT9 (nudix hydrolase 9)
- PPA2 (inorganic pyrophosphatase 2)
- NUDT12 (nudix hydrolase 12)
- THTPA (thiamine triphosphatase)
- ADPRM (ADP-ribose/CDP-alcohol diphosphatase, manganese dependent)
- NUDT5 (nudix hydrolase 5)
- NUDT22 (nudix hydrolase 22)
- PLPP5 (phospholipid phosphatase 5)
- NUDT19 (nudix hydrolase 19)
- DHX29 (DExH-box helicase 29)
- ABCE1 (ATP binding cassette subfamily E member 1)
- NTPCR (nucleoside-triphosphatase, cancer-related)
- DOLPP1 (dolichyldiphosphatase 1)
- NUDT6 (nudix hydrolase 6)
- NUDT14 (nudix hydrolase 14)
- PRUNE1 (prune exopolyphosphatase 1)
- FITM2 (fat storage inducing transmembrane protein 2)
- ENPP4 (ectonucleotide pyrophosphatase/phosphodiesterase 4)
- PLPP6 (phospholipid phosphatase 6)
- NUDT15 (nudix hydrolase 15)
- NUDT7 (nudix hydrolase 7)
- DHX9 (DExH-box helicase 9)
- PLPP1 (phospholipid phosphatase 1)
- CILP (cartilage intermediate layer protein)
- ASMTL (acetylserotonin O-methyltransferase like)
- ALPL (alkaline phosphatase, biomineralization associated)
- PPA1 (inorganic pyrophosphatase 1)
- CLU (clusterin)
- ENTPD6 (ectonucleoside triphosphate diphosphohydrolase 6)
- PLPP4 (phospholipid phosphatase 4)
- LHPP (phospholysine phosphohistidine inorganic pyrophosphate phosphatase)
- ACYP1 (acylphosphatase 1)

Gene list: pyrophosphatase activity
Catalysis of the hydrolysis of a pyrophosphate bond between two phosphate groups, leaving one phosphate on each of the two fragments. (Gene Ontology, GO_0016462)
Link: http://amigo.geneontology.org/amigo/term/GO:0016462
